Organism: Drosophila melanogaster
Source: Alliance of Genome Resources disease annotations
Evidence codes: IEA electronic annotation

Associated genes (1):
- p53 (p53): implicated via orthology, IEA based on Trp63 (Mmu)

Disease: bladder exstrophy
A bladder exstrophy-epispadias-cloacal exstrophy complex that is characterized by an evaginated bladder plate, epispadias and an anterior defect of the pelvis, pelvic floor and abdominal wall. The rear portion of the bladder wall (posterior vesical wall) turns outward (exstrophy) through an opening in the abdominal wall and urine is excreted through this opening.
Identifier: DOID:0080174
Synonyms: bladder extrophies; bladder extrophy; exstrophy of bladder; exstrophy of the bladder; urinary bladder exstrophy
Parent terms: is a bladder exstrophy-epispadias-cloacal exstrophy complex; is a bladder disease
